Organism: Mus musculus
Source: Gene Ontology annotations
Aspect: biological process
Evidence codes: IBA biological aspect of ancestor; IDA direct assay; IEA electronic annotation; IEP expression pattern; IGI genetic interaction; IMP mutant phenotype; ISO sequence orthology; ISS sequence or structural similarity; NAS non-traceable author statement; TAS traceable author statement

Genes annotated directly (240):
- Adgrv1: acts upstream of or within, IMP PMID:15820310; IMP PMID:16137990; IMP (occurs in cochlea) PMID:17295842; IMP PMID:17329413; 1 more | involved in, IBA; IEA; ISO
- Alg10: acts upstream of or within, IMP PMID:24303013
- Alms1: acts upstream of or within, IMP PMID:16000322; IMP PMID:16513793; IMP PMID:21071598
- Ankrd24: involved in, IMP PMID:35175278; IBA
- Aqp4 (aquaporin 4): acts upstream of or within, IMP PMID:11406631
- Asic2 (acid-sensing ion channel 2): acts upstream of or within, IMP PMID:15537887
- Atp2b2: acts upstream of or within, IMP PMID:10687933; IMP PMID:11950541; IMP PMID:15350283; IMP PMID:16845470; 5 more | involved in, ISS; IEA; ISO
- Atp6v1b1: acts upstream of or within, ISO PMID:14585495 | involved in, ISO
- Atp8b1: involved in, IMP PMID:19478059
- Axin1: acts upstream of or within, IMP PMID:21003499
- Barhl1: acts upstream of or within, IMP PMID:12091321
- Bsnd: involved in, NAS PMID:11734858; IMP PMID:18833191
- Cabp2: involved in, IMP PMID:28183797; IBA
- Cacna1d: acts upstream of or within, IMP PMID:17074442 | involved in, IEA; ISO
- Casp3: acts upstream of or within, IMP PMID:11374883
- Ccdc154: acts upstream of or within, IMP PMID:33614666
- Ccdc50: acts upstream of or within, ISO PMID:17503326
- Cdc14a (CDC14 cell division cycle 14A): involved in, IMP PMID:29293958; IEA; ISO
- Cdh1: acts upstream of or within, IMP PMID:21925491
- Cdh23: acts upstream of or within, IMP PMID:10452381; IMP PMID:11138008; IMP PMID:11322776; IMP PMID:12121736; 9 more | involved in, ISO
- Cdkn1b: acts upstream of or within, IMP PMID:10079221
- Cdkn2d: acts upstream of or within, IMP PMID:12717441
- Ceacam16: acts upstream of or within, ISO | involved in, IMP PMID:25080593; IBA; IEA; ISO
- Chd7: acts upstream of or within, IMP PMID:10932191
- Chrnb2: acts upstream of or within, IMP PMID:15788760
- Clic5: acts upstream of or within, IMP PMID:17021174 | involved in, ISS; ISO
- Clrn1: acts upstream of or within, IMP PMID:19414487 | involved in, IBA; IEA; ISO
- Clrn2: acts upstream of or within, IMP (occurs in cochlea) PMID:31448880 | involved in, IMP PMID:33496845; IEA; ISO
- Clrn3: involved in, IEA
- Cntn5: acts upstream of or within, IMP PMID:12653969
- Coch: acts upstream of or within, IMP PMID:21073934 | involved in, IBA
- Col11a2: acts upstream of or within, IMP PMID:10581026; IMP PMID:11668593; ISO | involved in, IBA; IEA; ISO
- D130043K22Rik: acts upstream of or within, IMP PMID:35419947
- Dcdc2a: involved in, ISS; ISO
- Ddit3: acts upstream of or within, IGI with Tmtc4 PMID:30188326
- Diaph3: acts upstream of or within, IDA PMID:23441200
- Elmod3: acts upstream of or within, IMP PMID:31628468
- Enpp1: involved in, IMP PMID:27959908
- Eps8l2: involved in, IDA PMID:23918390
- Epyc: acts upstream of or within, IMP PMID:28864419
- Espnl: involved in, IMP PMID:26926603; IBA
- Eya4: acts upstream of or within, IMP PMID:18219393
- Fam107b: acts upstream of or within, IMP PMID:23870131
- Fbxo11: acts upstream of or within, IMP PMID:10932191 | involved in, IMP PMID:17035249
- Fgfr1: acts upstream of or within, IMP PMID:15630379
- Fzd4: acts upstream of or within, IMP PMID:11425903
- Get1: acts upstream of or within, IMP PMID:27458190; ISO PMID:27458190
- Gjb6: acts upstream of or within, IMP PMID:12490528
- Gjc3: acts upstream of or within, IMP PMID:16481432
- Gpx1: acts upstream of or within, IMP PMID:11545230
- Grap: involved in, ISS; IEA
- Grxcr1: acts upstream of or within, IMP PMID:12405956; IMP PMID:13336002; IMP PMID:35235570 | involved in, IMP PMID:20137774; IEA
- Grxcr2: acts upstream of or within, IMP PMID:30380417; ISO | involved in, IEA; IBA
- Gsdme: acts upstream of or within, ISO PMID:9771715
- Hexa: acts upstream of or within, IGI with Hexb PMID:8896570 | involved in, IEA
- Hexb: acts upstream of or within, IGI with Hexa PMID:8896570 | involved in, IEA
- Homer2: involved in, IMP PMID:25816005; IBA; IEA; ISO
- Hpn: acts upstream of or within, IMP PMID:22912808
- Ikzf2: involved in, IMP PMID:30464345
- Jag2: involved in, NAS PMID:10080181
- Kcnma1: acts upstream of or within, IMP PMID:15328414; IMP PMID:16763026
- Kcnq1: involved in, IMP PMID:11226272; IMP PMID:15498462; IMP PMID:26084842
- Kcnq2: acts upstream of or within, IGI with Kcnq2 PMID:23716673
- Kcnq3 (potassium voltage-gated channel, subfamily Q, member 3): acts upstream of or within, IGI with Kcnq3 PMID:23716673
- Kcnq4 (potassium voltage-gated channel, subfamily Q, member 4): acts upstream of or within, IMP PMID:16437162
- Large1: acts upstream of or within, IMP PMID:32453729
- Lhfpl5: acts upstream of or within, IMP PMID:15905332; IMP PMID:17876667 | involved in, IBA
- Loxhd1: acts upstream of or within, IMP PMID:17329413 | involved in, IBA; IEA; ISO
- Lrig1: acts upstream of or within, IMP PMID:24086156 | involved in, IBA
- Lrig2: acts upstream of or within, IMP PMID:24086156 | involved in, IBA
- Lrp2: involved in, IMP PMID:17846082
- Map1a: acts upstream of or within, IDA PMID:11925566
- Marveld2: acts upstream of or within, IMP PMID:23979167; ISO
- Mbp: acts upstream of or within, IMP PMID:17329413
- Minar2 (membrane integral NOTCH2 associated receptor 2): acts upstream of or within, IMP PMID:35727972; ISS PMID:35727972
- Mir100: acts upstream of or within, IEP PMID:23646144
- Mir106b: acts upstream of or within, IEP PMID:23646144
- Mir107: acts upstream of or within, IEP PMID:23646144
- Mir1195: acts upstream of or within, IEP PMID:23646144
- Mir125b-1: acts upstream of or within, IEP PMID:23646144
- Mir125b-2: acts upstream of or within, IEP PMID:23646144
- Mir130a: acts upstream of or within, IEP PMID:23646144
- Mir130b: acts upstream of or within, IEP PMID:23646144
- Mir140: acts upstream of or within, IEP PMID:23646144
- Mir141: acts upstream of or within, IEP PMID:23646144
- Mir146: acts upstream of or within, IEP PMID:23646144
- Mir146b: acts upstream of or within, IEP PMID:23646144
- Mir148a: acts upstream of or within, IEP PMID:23646144
- Mir148b: acts upstream of or within, IEP PMID:23646144
- Mir149: acts upstream of or within, IEP PMID:23646144
- Mir151: acts upstream of or within, IEP PMID:23646144
- Mir152: acts upstream of or within, IEP PMID:23646144
- Mir16-1: acts upstream of or within, IEP PMID:23646144
- Mir16-2: acts upstream of or within, IEP PMID:23646144
- Mir17: acts upstream of or within, IEP PMID:23646144
- Mir181a-1: acts upstream of or within, IEP PMID:23646144
- Mir181a-2: acts upstream of or within, IEP PMID:23646144
- Mir181c: acts upstream of or within, IEP PMID:23646144
- Mir181d: acts upstream of or within, IEP PMID:23646144
- Mir182: acts upstream of or within, IEP PMID:23646144
- Mir183: acts upstream of or within, IEP PMID:23646144
- Mir193b: acts upstream of or within, IEP PMID:23646144
- Mir195a: acts upstream of or within, IEP PMID:23646144
- Mir199a-1: acts upstream of or within, IEP PMID:23646144
- Mir199a-2: acts upstream of or within, IEP PMID:23646144
- Mir199b: acts upstream of or within, IEP PMID:23646144
- Mir200a: acts upstream of or within, IEP PMID:23646144
- Mir200b: acts upstream of or within, IEP PMID:23646144
- Mir200c: acts upstream of or within, IEP PMID:23646144
- Mir203: acts upstream of or within, IEP PMID:23646144
- Mir205: acts upstream of or within, IEP PMID:23646144
- Mir206: acts upstream of or within, IEP PMID:23646144
- Mir20a: acts upstream of or within, IEP PMID:23646144
- Mir20b: acts upstream of or within, IEP PMID:23646144
- Mir22: acts upstream of or within, IEP PMID:23646144
- Mir221: acts upstream of or within, IEP PMID:23646144
- Mir222: acts upstream of or within, IEP PMID:23646144
- Mir23a: acts upstream of or within, IEP PMID:23646144
- Mir23b: acts upstream of or within, IEP PMID:23646144
- Mir24-1: acts upstream of or within, IEP PMID:23646144
- Mir24-2 (microRNA 24-2): acts upstream of or within, IEP PMID:23646144
- Mir25: acts upstream of or within, IEP PMID:23646144
- Mir27b: acts upstream of or within, IEP PMID:23646144
- Mir28a: acts upstream of or within, IEP PMID:23646144
- Mir296: acts upstream of or within, IEP PMID:23646144
- Mir298: acts upstream of or within, IEP PMID:23646144
- Mir29a: acts upstream of or within, IEP PMID:23646144
- Mir29b-1: acts upstream of or within, IEP PMID:23646144
- Mir29b-2: acts upstream of or within, IEP PMID:23646144
- Mir301: acts upstream of or within, IEP PMID:23646144
- Mir30b: acts upstream of or within, IEP PMID:23646144
- Mir30d: acts upstream of or within, IEP PMID:23646144
- Mir31: acts upstream of or within, IEP PMID:23646144
- Mir322: acts upstream of or within, IEP PMID:23646144
- Mir324 (microRNA 324): acts upstream of or within, IEP PMID:23646144 | involved in, IEA
- Mir326: acts upstream of or within, IEP PMID:23646144
- Mir329: acts upstream of or within, IEP PMID:23646144
- Mir331: acts upstream of or within, IEP PMID:23646144
- Mir338: acts upstream of or within, IEP PMID:23646144
- Mir342: acts upstream of or within, IEP PMID:23646144 | involved in, IEA
- Mir345: acts upstream of or within, IEP PMID:23646144
- Mir34a: acts upstream of or within, IEP PMID:23646144
- Mir34c: acts upstream of or within, IEP PMID:23646144
- Mir351: acts upstream of or within, IEP PMID:23646144
- Mir361: acts upstream of or within, IEP PMID:23646144
- Mir383: acts upstream of or within, IEP PMID:23646144
- Mir409: acts upstream of or within, IEP PMID:23646144
- Mir429: acts upstream of or within, IEP PMID:23646144
- Mir434: acts upstream of or within, IEP PMID:23646144
- Mir451a: acts upstream of or within, IEP PMID:23646144
- Mir455: acts upstream of or within, IEP PMID:23646144 | involved in, IEA
- Mir467a-1: acts upstream of or within, IEP PMID:23646144
- Mir487b: acts upstream of or within, IEP PMID:23646144
- Mir491: acts upstream of or within, IEP PMID:23646144
- Mir497: acts upstream of or within, IEP PMID:23646144
- Mir501: acts upstream of or within, IEP PMID:23646144
- Mir532: acts upstream of or within, IEP PMID:23646144
- Mir542: acts upstream of or within, IEP PMID:23646144
- Mir652: acts upstream of or within, IEP PMID:23646144
- Mir671 (microRNA 671): acts upstream of or within, IEP PMID:23646144
- Mir674: acts upstream of or within, IEP PMID:23646144
- Mir676: acts upstream of or within, IEP PMID:23646144
- Mir706: acts upstream of or within, IEP PMID:23646144
- Mir711: acts upstream of or within, IEP PMID:23646144
- Mir744: acts upstream of or within, IEP PMID:23646144
- Mir762: acts upstream of or within, IEP PMID:23646144 | involved in, IEA
- Mir770: acts upstream of or within, IEP PMID:23646144
- Mir92-1: acts upstream of or within, IEP PMID:23646144
- Mir92-2: acts upstream of or within, IEP PMID:23646144
- Mir93: acts upstream of or within, IEP PMID:23646144
- Mir96: acts upstream of or within, IMP PMID:19363478; IEP PMID:23646144
- Mir99b: acts upstream of or within, IEP PMID:23646144
- Mirlet7a-1: acts upstream of or within, IEP PMID:23646144
- Mirlet7d (microRNA let7d): acts upstream of or within, IEP PMID:23646144
- Mirlet7g: acts upstream of or within, IEP PMID:23646144
- Myh1: involved in, IMP PMID:39482536; IEA; ISO
- Myo15a: acts upstream of or within, IMP PMID:11718241; IMP PMID:14724386 | involved in, IEA
- Myo1a: involved in, ISS; IBA; IEA; ISO
- Myo3a: acts upstream of or within, IMP PMID:21165622 | involved in, IGI with Myo3b PMID:26754646; IMP PMID:26754646; ISS; IBA; 2 more
- Myo3b: involved in, IGI with Myo3a PMID:26754646; IMP PMID:26754646; IBA; IEA
- Myo6: acts upstream of or within, IMP PMID:10525338; IMP PMID:15657400; IMP PMID:17329413; IMP PMID:5980120; 2 more
- Myo7a: acts upstream of or within, IMP PMID:12121736; IMP PMID:13336002; IMP PMID:14198707; IMP PMID:15657400; 6 more | involved in, ISS; IBA; IEA; ISO
- Nav2: acts upstream of or within, IMP PMID:15158073
- Ndufs4: acts upstream of or within, IMP PMID:18396137
- Nherf1: acts upstream of or within, IMP (occurs in cochlea) PMID:24920589
- Nherf2: acts upstream of or within, IMP (occurs in cochlea) PMID:24920589
- Npr2: involved in, IMP PMID:30275816
- Otoa (otoancorin): acts upstream of or within, IMP PMID:23129639
- Otof: acts upstream of or within, ISO (occurs in auditory hair cell) PMID:27458190 | involved in, IBA
- Otog: acts upstream of or within, IMP PMID:10655058; IMP PMID:31776257
- Otogl: acts upstream of or within, IMP PMID:31776257
- Otos: acts upstream of or within, IMP PMID:11880501 | involved in, IEA; IBA
- P2rx2: involved in, IMP PMID:23345450; IEA; ISO
- Pcdh15 (protocadherin 15): acts upstream of or within, IMP PMID:10430593; IMP PMID:10978835; IMP PMID:11124469; IMP PMID:14570705; 5 more | involved in, IEA; IBA; ISO
- Pgap1: acts upstream of or within, IMP PMID:17329413
- Pjvk (pejvakin): acts upstream of or within, IMP PMID:16804542; IMP PMID:17329413; IMP (occurs in cochlear outer hair cell) PMID:28089576; IMP (occurs in auditory hair cell) PMID:28209736 | involved in, IMP PMID:26544938; IMP PMID:30936319; IBA
- Pkhd1l1 (polycystic kidney and hepatic disease 1-like 1): acts upstream of or within, IMP PMID:31444330
- Pomgnt1: acts upstream of or within, IMP PMID:32453729
- Pou3f4: acts upstream of or within, IMP PMID:10587581; IMP PMID:15574296
- Pou4f2: acts upstream of or within, IGI with Pou4f3 PMID:11807038
- Pou4f3: acts upstream of or within, IGI with Pou4f2 PMID:11807038; IMP PMID:8637595; IMP PMID:9256502
- Psap: acts upstream of or within, IMP PMID:17167097; IMP PMID:22326583
- Ripor2: acts upstream of or within, ISO | involved in, IMP PMID:27269051; ISS; ISO
- Rpl38: acts upstream of or within, IMP PMID:21062742
- Scarb2: acts upstream of or within positive effect, IMP PMID:16901941
- Scn8a: acts upstream of or within, IMP PMID:12204355
- Six1: acts upstream of or within, IMP PMID:12874121
- Slc1a3: acts upstream of or within, IMP PMID:11102482
- Slc26a5: involved in, IBA; IEA; ISO
- Slc4a7: involved in, IMP PMID:33321164
- Snai2: involved in, IMP PMID:12444107; IEA; ISO
- Sobp: acts upstream of or within, IMP PMID:16962269
- Sod1: acts upstream of or within, IMP PMID:10436316; IMP PMID:10464373; IMP PMID:16055286
- Sox2: acts upstream of or within, IMP PMID:12036291
- Spns2: involved in, IMP PMID:25356849
- Spry2: acts upstream of or within, IMP PMID:15809037
- Sptbn4: acts upstream of or within, IMP PMID:15381686
- Srrm4: acts upstream of or within, IMP PMID:423972
- Strc: acts upstream of or within, ISO PMID:11687802
- Tbx1 (T-box 1): acts upstream of or within, IMP PMID:15190012; IMP PMID:16600992
- Tbx18: acts upstream of or within, IMP PMID:18353863
- Tecta: acts upstream of or within, TAS PMID:11972037 | involved in, IEA
- Tectb: acts upstream of or within, TAS PMID:11972037
- Tfap2a: involved in, ISS; ISO
- Thrb: acts upstream of or within, IMP PMID:8673137
- Tjp1: acts upstream of or within, IMP PMID:23979167
- Tmem63b: involved in, IMP PMID:32375046
- Tmie: acts upstream of or within, IMP PMID:12140191 | involved in, IBA
- Tmprss3: involved in, IMP PMID:21454591; IBA
- Tmtc4: acts upstream of or within, IGI with Ddit3 PMID:30188326; IMP PMID:30188326
- Tomt: involved in, IMP PMID:18794526; IMP PMID:28504928
- Tprn: acts upstream of or within, IMP PMID:30380417 | involved in, IMP PMID:27693694; IMP PMID:30159668; IMP PMID:37952086; ISS; 3 more
- Triobp: acts upstream of or within, IMP PMID:20510926
- Tspear: acts upstream of or within, ISO | involved in, ISS; IEA; ISO
- Tub (TUB bipartite transcription factor): acts upstream of or within, IMP PMID:11925566; IMP PMID:21052544
- Ush1c: acts upstream of or within, IMP PMID:14519688 | involved in, IBA; IEA; ISO
- Ush1g: acts upstream of or within, IMP PMID:12588793; IMP PMID:1927362 | involved in, IEA; IBA; ISO
- Usp53: acts upstream of or within, IMP PMID:17329413; IMP PMID:26609154 | involved in, IBA
- Wdr1: acts upstream of or within, ISO PMID:10036186
- Whrn: acts upstream of or within, IMP PMID:12833159; IMP PMID:27117407 | involved in, IBA; IEA; ISO

Genes annotated directly: involved in, IEA; ISO (10):
Crym, Myh14, Col2a1, Grm7, Cemip, Col1a1, Ush2a, Nipbl, Atp6v0a4, Col11a1

Genes annotated directly: involved in, ISO (6):
- Serpinb6a (serine (or cysteine) peptidase inhibitor, clade B, member 6a)
- Serpinb6e (serine (or cysteine) peptidase inhibitor, clade B, member 6e)
- Serpinb6b (serine (or cysteine) peptidase inhibitor, clade B, member 6b)
- Hoxa1 (homeobox A1)
- Serpinb6d (serine (or cysteine) peptidase inhibitor, clade B, member 6d)
- Serpinb6c (serine (or cysteine) peptidase inhibitor, clade B, member 6c)

Genes annotated directly: involved in, IBA (5):
Myo7b, Pdzd7, Lhfpl4, Cabp4, Lhfpl3

Genes annotated directly: involved in, ISS; IEA; ISO (4):
- Ror1 (receptor tyrosine kinase-like orphan receptor 1)
- Slc52a3 (solute carrier protein family 52, member 3)
- Stx4a (syntaxin 4A (placental))
- Wfs1 (wolframin ER transmembrane glycoprotein)

Shown not to apply (3):
- Sod2 (superoxide dismutase 2, mitochondrial): acts upstream of or within, IMP PMID:16843623
- Atp6v1b1 : involved in, IMP PMID:12782355
- Kcnma1 : acts upstream of or within, IMP PMID:17135251

Further genes annotated to more specific terms (10):
Chrna10 Chrna9 Kit Mkks Myc Ptprq Rest Slc12a2 Tmc1 Tmc2

GO term: sensory perception of sound
The series of events required for an organism to receive an auditory stimulus, convert it to a molecular signal, and recognize and characterize the signal. Sonic stimuli are detected in the form of vibrations and are processed to form a sound.
Identifier: GO:0007605
Synonyms: hearing; perception of sound
Parent terms: is a sensory perception of mechanical stimulus
Child terms with annotated genes: detection of mechanical stimulus involved in sensory perception of sound (22); vibrational conductance of sound to the inner ear (2)
